# TG(22:2(13Z,16Z)/15:0/22:4(7Z,10Z,13Z,16Z))

Organism: Homo sapiens
Source: Harmonizome dataset HMDB Metabolites of Enzymes
Set type: metabolite
Association: protein-metabolite associations by manual literature curation
Measurement: association by literature curation

Genes (34):
- CPT1A (carnitine palmitoyltransferase 1A)
- CD36 (CD36 molecule (CD36 blood group))
- APOA5 (apolipoprotein A5)
- PNPLA4 (patatin like domain 4, phospholipase and triacylglycerol lipase)
- LPL (lipoprotein lipase)
- CPT1B (carnitine palmitoyltransferase 1B)
- PNLIPRP1 (pancreatic lipase related protein 1)
- APOB (apolipoprotein B)
- P4HB (prolyl 4-hydroxylase subunit beta)
- APOC3 (apolipoprotein C3)
- DGAT2 (diacylglycerol O-acyltransferase 2)
- LIPA (lipase A, lysosomal acid type)
- CPT2 (carnitine palmitoyltransferase 2)
- PNLIPRP2 (pancreatic lipase related protein 2 (gene/pseudogene))
- CES1 (carboxylesterase 1)
- MOGAT1 (monoacylglycerol O-acyltransferase 1)
- CETP (cholesteryl ester transfer protein)
- APOE (apolipoprotein E)
- DGAT1 (diacylglycerol O-acyltransferase 1)
- MOGAT2 (monoacylglycerol O-acyltransferase 2)
- PNLIP (pancreatic lipase)
- CEL (carboxyl ester lipase)
- PLB1 (phospholipase B1)
- APOA1 (apolipoprotein A1)
- SLC27A1 (solute carrier family 27 member 1)
- LIPG (lipase G, endothelial type)
- LIPC (lipase C, hepatic type)
- LIPE (lipase E, hormone sensitive type)
- MGLL (monoglyceride lipase)
- MOGAT3 (monoacylglycerol O-acyltransferase 3)
- MTTP (microsomal triglyceride transfer protein)
- APOA4 (apolipoprotein A4)
- LIPF (lipase F, gastric type)
- PNPLA3 (patatin like domain 3, 1-acylglycerol-3-phosphate O-acyltransferase)

Link: http://www.hmdb.ca/metabolites/HMDB54352
